Organism: Drosophila melanogaster
Source: Alliance of Genome Resources disease annotations
Evidence codes: IEA electronic annotation

Associated genes (1):
- InR (Insulin-like receptor): marker via orthology, IEA based on Igf1r (Rno)

Disease: alcoholic neuropathy
A condition where damage to the peripheral nervous system (including the peripheral elements of the autonomic nervous system) is associated with chronic ingestion of alcoholic beverages. The disorder may be caused by a direct effect of alcohol, an associated nutritional deficiency, or a combination of factors. Clinical manifestations include variable degrees of weakness; ATROPHY; PARESTHESIAS; pain; loss of reflexes; sensory loss; diaphoresis; and postural hypotension. (From Arch Neurol 1995;52(1):45-51; Adams et al., Principles of Neurology, 6th ed, p1146)
Identifier: DOID:14183
Synonyms: alcoholic axonal neuropathies; Alcoholic Axonal Neuropathy; Alcoholic Neuropathies; Alcoholic Polyneuritides; Alcoholic Polyneuritis; Alcoholic Polyneuropathies
Parent terms: is a polyneuropathy; is a inflammatory and toxic neuropathy; is a Alcohol-Induced Disorders, Nervous System
